protein serine/threonine kinase activity (GO:0004674)
Drosophila melanogaster, FlyEnrichr library GO Molecular Function 2018

Set type: genes annotated to a Gene Ontology molecular function

Genes (139):
Nak, p38b, mTor, mei-41, CG7094, Mkk4, Pak, Pdk1, GckIII, IKKbeta, Gcn2, Lrrk, Cdk1, Tao, Pak3, Pkc53E, MAPk-Ak2, Atg1, slpr, mrn, pll, par-1, dop, Ilk, Gprk1,
KP78b, Pka-C2, Lk6, CG42366, IKKepsilon, CaMKII, sti, bsd, Vps15, Mekk1, CkIalpha, CG6800, Cdk9, Snrk, Srpk79D, Slik, niki, CG7156, JIL-1, Doa, Cdk2, Haspin, PEK, hpo, Mo25,
CG2577, CG32944, gek, mnb, rl, msn, Gprk2, nmo, CG4629, Nek2, Eip63E, Cdk5, AMPKalpha, p38a, bt, S6k, Dyrk2, ninaC, gwl, Wnk, Tfb1, Cdk8, lok, Nuak, Sik2,
nonC, CG12069, gskt, meng, Xpd, Madm, inaC, Tcs5, CG17528, hep, Tssk, S6kII, Asator, fray, Raf, Lkb1, Cdk7, CG4945, Tfb4, sff, png, Cdk4, Aduk, mbt, Prp4k,
CkIIalpha, aurA, Dsor1, Sik3, CG17698, CG4839, Cdc7, lic, Pka-C3, aurB, Takl1, Akt, Pkg21D, grp, CycH, S6KL, bsk, Pka-C1, ball, sgg, Pk34A, CkIIbeta, Cdk12, wts, CaMKI,
alc, Pask, Mat1, CG8565, KP78a, tub, Drak, SRPK, Pkcdelta, LIMK1, hppy, CG7236, CG9962, cdi
